CDK2
Homo sapiens, Harmonizome dataset KEA Substrates of Kinases

cyclin-dependent kinase 2. This gene encodes a member of a family of serine/threonine protein kinases that participate in cell cycle regulation. The encoded protein is the catalytic subunit of the cyclin-dependent protein kinase complex, which regulates progression through the cell cycle. Activity of this protein is especially critical during the G1 to S phase transition. This protein associates with and regulated by other subunits of the complex including cyclin A or E, CDK inhibitor p21Cip1 (CDKN1A), and p27Kip1 (CDKN1B). Alternative splicing results in multiple transcript variants. [provided by RefSeq, Mar 2014] (NCBI Entrez Gene Database, 1017)

Link: http://www.ncbi.nlm.nih.gov/gene/1017
Set type: kinase
Association: substrate-kinase associations from low-throughput or high-throughput phosphoproteomics data
Measurement: association by data aggregation

Genes (587):
RB1, LMNB1, KDM5A, ADCY9, NCOR1, NR1I2, ANAPC1, BRD2, ZYX, SUPT5H, CCNL1, LARP1, SCAF4, RAPGEF6, YBX3, BTG1, BCR, TTK, MARCKS, CLASP2, MKI67, MRPS18B, SQSTM1, SRSF2, SMC4,
ABLIM1, POLA1, TBCE, DNMT1, GJC2, ARID4A, CSNK2A1, DPYSL3, CDC6, SCML2, SOX11, WEE1, PLA2G4A, MAPT, ARHGAP12, SRSF6, ELK3, DYNC1LI1, PRRC2A, MSL3, MCM4, NUP107, RANGAP1, SLAIN2, MGMT,
MYBL2, BACC1, ZHX3, CHD3, GATA3, MKNK2, BCL7C, C9orf40, NCAPH, SOX4, UHRF1, IGF2BP1, EFHD2, SRC, MICALL1, PPP1CA, SH3KBP1, MCM3, CASP9, EPB41L3, CLASRP, CDX2, FOXC1, MYOD1, PPP1R35,
NOLC1, ZFP36, USP16, MDC1, NOTCH2, PSEN1, DPF2, LBR, DLGAP2, MTHFD1L, ZNF217, SMARCA5, IFI16, HBP1, CDKN1A, CRTC2, HIRIP3, MAP4K1, EPB41L1, CTDP1, ATRIP, STX7, NFATC2, SIRT2, DDX20,
SSH1, EIF3B, DBNL, SMARCC1, MTA2, TP63, CACNA1E, BRIP1, RAD9A, ZMYND8, ZC3H11A, BCL9, RPS27L, FMN2, TLK2, SLC20A1, H1-5, DCX, POLM, ZMYM3, HNRNPUL1, SEC24B, MYB, QTRT1, UBE2E3,
BAG6, EIF5B, PHF21A, SLCO4A1, KANSL1, SYAP1, VIPAS39, CDC25A, PALM, STXBP1, SRRT, CDC27, ABLIM2, AMOT, RPL11, COBL, H1-10, STMN1, PHF6, DDX3X, SPDL1, CCNK, SUDS3, SRRM1, PKP4,
MAPK8IP1, HIRA, SIN3A, FAM168B, CDC7, BRD3, WTAP, HNRNPH2, SNAPIN, ORC2, PRP4K, NOB1, KHDRBS1, EIF4G1, ADAM17, PBRM1, HNRNPD, ID3, NR1D1, DNM1, TRA2B, NUFIP2, CREBBP, FOS, FOXP3,
MSH6, CRYAB, GYS1, APC, LRWD1, NPAT, REST, CHAF1A, LIG3, AFDN, PCLO, RREB1, AMPH, PSMD1, MTA1, SART1, PPIG, ARHGAP19, RRBP1, DTL, TPX2, UBE4B, TLE3, ANK2, SIT1,
CC2D1A, ADD3, ITGB3BP, CDK20, PAK1, MLF2, PAICS, ERAL1, UBXN1, AP2A1, UBE2A, BRCA1, CHD7, RBL2, EML3, ACLY, PYCR2, LIG1, RPS6KA4, KMT2A, MECP2, GORASP2, GRK2, RBM27, BIRC5,
TP73, NCOA1, MAP3K11, SMAD2, TSPYL2, CROCC, DHX38, XRCC1, RUNX1, TANC1, AKT1S1, RNMT, BOD1L1, C1orf198, KDM6A, TKT, ZC3HAV1, GATAD2B, E2F1, GFPT1, FOXK2, DIAPH3, HMGA1, MCM7, PRPF3,
PCM1, CDK16, DNM2, SHANK2, SYNPO, EGFR, RPAP1, CEBPB, ZC3HC1, MACF1, CDK13, PTPN2, PPARA, AKAP1, ELAVL1, NEUROD1, CRMP1, CDC25C, RIMS1, ILF3, CCP110, H1-3, TSR1, TH, CEP43,
NUDC, TP53, GMPS, CBLC, DMTN, MAP1S, SLC9A1, UBTF, TAL2, EYA3, SYN1, KDM2A, TSC1, RAPH1, NFATC3, SAP30, IREB2, RPS6KB1, NCAM1, MAP4, GTF2I, AAK1, MAD1L1, NELFA, EIF2A,
JADE3, NOSIP, SETDB1, RXRA, EIF2B5, BCL2, DAB2, SLBP, RBM39, RANBP2, RPS6KA1, ARID1A, STMN2, NUCKS1, TJP2, EHBP1, GIGYF2, E2F5, MARK1, TUBG1, NDE1, DDX42, MAP1B, PEPD, PCIF1,
NSUN5, CENPE, CDC5L, ARHGAP33, FOXO1, PUM2, USP5, SMAD3, KMT2D, ELF4, PTPN6, KIF22, UNG, ATXN7, XRCC6, CTTNBP2NL, PLEC, SEPTIN5, SNPH, USP24, JPT2, EEF2, EIF4B, RAVER1, EIF4ENIF1,
ILRUN, ESR1, EIF4A3, MDM2, TSLIG2, TPPP, DEAF1, CAMK2D, RCAN1, ATF2, HNRNPH1, JUN, SPTBN1, CHD4, PRC1, ATXN2L, ID2, SRSF9, NFIC, UBE2O, CDK7, PPP1R1B, BRCA2, CNOT12, AFF4,
MEF2D, BARD1, TPD52L2, NUP153, HSF1, SF1, PCYT1A, EIF3C, DLGAP1, PPP1CB, TCOF1, PRICKLE3, SRSF7, ADD1, POP1, CALD1, NUCLEOLIN, CDKN2D, MAPKAPK2, PPARGC1A, SNRNP70, GTF2F1, PRKAR1A, CAMSAP1, AKIRIN2,
INCA1, PDS5B, RBBP8, IRS2, MCM3AP, PARP10, USP6NL, INO80E, RBBP6, XRN2, STAT5B, ZC3H18, BRD4, NUP98, EP300, MBP, RALY, TERF2, PSMA5, SIPA1, CCDC6, SF3B1, RRN3, ETS2, TFAP4,
NCK2, COIL, DNM1L, CDK11A, ARID4B, EZH2, HMGN5, TACC3, POLL, GTF3C1, FOXM1, NES, CAMK2G, CDKN1B, BSN, ANK1, MYC, RRM2, CUL4B, DDIT3, PPP1R12C, TLK1, NDEL1, MCL1, FZR1,
RBM14, BAZ2A, VIM, FNBP4, AXIN1, MAP1A, KAT7, TOPBP1, CCNE1, ATN1, DCLK1, PCBP1, DYNC1LI2, ELK1, PTHLH, IRF2BPL, SKP2, RPL12, TOR1AIP1, MOBP, ADD2, STAT3, PABIR1, LRCH3, EIF4G2,
NUP133, SGK1, MAPK4, CASKIN1, ATRX, H1-4, NUMA1, LMO7, U2SURP, RPS27, TOPORS, ANKRD17, PAXBP1, MAP2, DLG1, NCF1, NEFH, NPM1, BCLAF1, TFAM, DAXX, HDAC6, IRS1, CDK2, ANKLE2,
UBQLN2, FOSL2, LMNB2, RAD18, SRRM2, GSE1, GATAD2A, THRAP3, MCM2, CAST, CDT1, CDK12, TFCP2, SOS1, H1-1, ZNF609, DLG2, SNW1, DLGAP5, DUT, PRPF31, MAPK12, PLCB1, PYCR1, LMNA,
ORC1, SRSF11, NFYA, HNRNPK, BIN1, PCYT1B, PELP1, ZMYM2, ERCC5, BCL2L11, CCND1, POU2F1, MYCN, MRTFA, RAP1GAP, PPFIA1, SMAD4, RBMX, MARCKSL1, HELZ2, SAMHD1, DES, RPS3, RBL1, IMPDH2,
DMAP1, TCF3, PRKCB, CTTN, JPH1, RPTOR, POLR2A, AFF1, SUPT6H, AFAP1, ZBTB16, AHNAK, XPO6, TK1, TPR, YTHDC1, TP53BP1, TERF2IP, BAP1, SORBS3, SMARCAD1, API5, KDM5C, PTTG1, CCNA2,
CHEK1, PGR, SPAG9, FBXO4, ALDH5A1, CIC, CENPF, KIF11, RPA2, ZHX1, MED1, AARS2
